Organism: Rattus norvegicus
Source: miEAA, GO Annotations indirect mature

microRNAs (1):
- rno-miR-139-5p

microRNA set: microtubule-based process (GO:0007017)
